# Calplus

Organism: Homo sapiens
Source: DSigDB
Evidence: text mining of abstracts

Genes named with it (8):
- ALB (albumin): PMID 20300894, 22889091, 22195473, 22564611, 20673170, 23464884
- AWAT2 (acyl-CoA wax alcohol acyltransferase 2): PMID 22560311, 23044097, 22341578, 23844207, 23958168, 23790558
- CSN2 (casein beta): PMID 22459808, 22459808, 22459808, 22459810, 22192185, 21605740
- DSC2 (desmocollin 2): PMID 19766707, 24754015, 24915550, 24410197, 24472642, 21833609
- F9 (coagulation factor IX): PMID 21381872, 20553150, 21039222, 22742830, 24086805, 24212364
- INS (insulin): PMID 22964953, 23293517, 22564611, 19249183, 23559727, 24055751
- MMP2 (matrix metallopeptidase 2): PMID 24721310, 24721310, 21573219, 23844207, 23958168, 23958168
- MMP9 (matrix metallopeptidase 9): PMID 22341578, 23844207, 23958168, 22194945, 20615646, 23790558
